Organism: Pan paniscus
Source: singleCellBase
Tissue: Brain

Markers, PMID 32424074 (24):
A2M, AIF1, C1QB, C1QC, C3, CD74, CSF1R, CX3CR1, GAD2, HLA-DRA, ITGAM, ITGAX, LAPTM5, MBP, MOBP, PCP4, PENK, PTPRC, SLC17A7, SPP1, TAC1, TIAM1, TIMP1, TYROBP

Cell type: Microglia cells, Brain
Papers: Single-cell-resolution transcriptome map of Human, chimpanzee, bonobo, and macaque brains
